methylmalonic acidemia and homocysteinemia cblX type
Mus musculus, Alliance of Genome Resources disease annotations

A methylmalonic acidemia characterized by onset in infancy of severely delayed psychomotor development, failure to thrive, intellectual disability, and intractable epilepsy that has material basis in hemizygous or homozygous mutation in the HCFC1 gene on chromosome Xq28.

Identifier: DOID:0111814
Synonyms: combined defect in adenosylcobalamin and methylcobalamin synthesis, type cblX; HCFC1-RELATED CONDITION; MAXCX; METHYLMALONIC ACIDEMIA WITH HOMOCYSTINURIA, TYPE CBLX; methylmalonic aciduria with homocystinuria, type cblX; MRX3
Parent terms: is a X-linked recessive disease; is a Methylmalonic Aciduria and Homocystinuria; is a X-Linked Intellectual Developmental Disorders
Evidence codes: IEA electronic annotation; TAS traceable author statement

Associated genes (1):
- Hcfc1 (host cell factor C1): implicated, TAS (Hcfc1<em1Poche>) PMID:35013307 | implicated via orthology, IEA based on HCFC1 (Hsa)
